Phenotype: Hyperostosis cranialis interna
Organism: Homo sapiens
Source: Human Phenotype Ontology gene annotations
Bony overgrowth of the internal (endosteal) surface of the calvaria and the base of skull.
Identifier: HP:0005890
Synonyms: Excessive growth of inner surface of the skull bones; Hyperostosis of the internal surface of the cranial bone; Hyperostosis of the internal surface of the cranial bones; Overgrowth of the inner surface of the skull bones
Parent terms: is a Cranial hyperostosis

Genes with this phenotype in their diseases (2):
- TBXAS1 (thromboxane A synthase 1): ghosal hematodiaphyseal dysplasia (OMIM:231095, occasional)
- SLC39A14 (solute carrier family 39 member 14): hyperostosis cranialis interna (OMIM:144755)
